# STAT3 (signal transducer and activator of transcription 3)

Organism: Homo sapiens
Source: ChEA3 tissue library, all tissues
Content: genes co-expressed with the factor in samples of this tissue

Co-expressed genes (300):
SBNO2, TAP1, LRP10, TLN1, STAT6, TMEM127, ANXA11, HLA-A, MAPKAPK2, ARAP1, FOSL2, TMBIM1, NUCB1, DIAPH1, ZDHHC5, BCL3, IGF2R, H6PD, TBC1D2B, TEP1, HLA-E, TGOLN2, MVP, KHNYN, EHBP1L1,
TNFRSF1A, TRIM25, GBP2, KDM2A, MCL1, ACSL1, ISY1-RAB43, DNM2, TGFBR2, KLF13, NLRC5, IL13RA1, IRF1, FURIN, CYTH1, NFKB1, MYO9B, ADAR, STK40, HLA-B, SMAP2, DENND4B, BCL6, STAT5B, APOL6,
MAP3K3, PRKCD, KDM6B, ITM2B, SUSD6, CEBPD, NBEAL2, LITAF, RELB, MYH9, LIMK2, ELF4, TNIP1, VASP, PARP9, SECTM1, SUN2, MINK1, NFKB2, ADGRE5, MGAT1, SUPT6H, PICALM, NADK, DTX3L,
FBRS, IL4R, NIBAN1, STEAP4, UPF1, WDTC1, PACSIN2, EPAS1, GAK, MLLT6, FLII, RASSF5, SLC6A6, ZSWIM8, HELZ2, PARP10, CTDSP1, STOM, RNF213, TRAPPC10, PPP1R18, TNFRSF14, STAT5A, TYK2, KIAA0040,
FMNL1, WIPF1, PARP14, BHLHE40, TCIRG1, C1RL, CSF2RB, TAGLN2, STIM1, PACS1, ARHGEF11, RXRA, GNAI2, LCP2, NAMPT, CTDSP2, EML3, TNFSF10, JUNB, AKAP13, OGDH, BTG2, CSRNP1, IRF9, CRTC2,
ERAP1, ARHGAP27, ZDHHC18, PTPRC, LYN, PBXIP1, CAST, JAK1, ZFP36, MKNK2, TFE3, TLR4, PSD4, SNX1, RAB5C, MOB3C, TLR8, MSN, TGFB1, STX11, CMTR1, VSIR, RAPGEF1, PBX2, TNFAIP2,
N4BP1, HLA-C, LCP1, CHST15, BTN3A3, GMIP, ARID5A, RNF19B, NOD2, IL6R, ACADVL, ECE1, LASP1, LILRB3, EFHD2, AP5B1, TNS1, SLC9A8, GRK2, SZRD1, SDF4, TXNIP, HCK, ZC3H12A, RAB5B,
TNFRSF1B, RIPK1, THEMIS2, WDR1, STAT2, AKNA, ABHD2, PFKFB3, C1R, ZNFX1, CDC42SE1, AQP9, SOCS3, BTN3A1, TMEM63A, HDAC7, CEBPB, KDM5C, LENG8, VPS13D, ARHGEF1, ARHGAP30, ELL, NOTCH2, CFLAR,
PML, C1S, SSH2, CASP5, PLXNB2, RARA, DYSF, SRPRA, TACC1, NCF2, TLR2, RAB43, PIK3CD, XPO6, ARHGAP31, RIN3, SRRM2, PXN, KCNQ1, DHX38, ARHGEF2, TYMP, PTAFR, UNC13D, MCTP2,
SEPTIN9, STXBP2, MYO1F, PITPNM1, CIC, TMEM164, ITGAX, STAT1, RNF149, SIDT2, IL17RA, SEC16A, ARHGAP45, MED15, RAB35, OGFR, TRANK1, PREX1, ETS2, GNS, MXD1, TAGAP, DOCK8, ADAM8, R3HDM4,
KDM7A, HCLS1, LRP1, P2RY13, PTPN1, LGALS9, FPR2, GIMAP8, ARHGEF18, MX2, VDR, AHNAK, RPS6KA1, ESYT2, OAS2, CD46, PNPLA6, AGPAT3, WAS, SQOR, PLEKHO2, LILRB2, TNFRSF10C, HIPK3, CTSS,
CTSH, TPCN1, ANXA6, LRCH4, ETS1, PIM3, MAP3K11, ABCC1, ABTB1, SEC14L1, PPTC7, APOL3, ANO6, CALCOCO1, SP1, APOBR, ENGASE, TRIM8, IFIH1, MAPK13, SLC38A10, ERGIC1, FAM120A, PIK3R5, CHPF2
